GO term: neuroligin family protein binding
Species: Mus musculus
Database: Gene Ontology annotations
Description: Binding to a member of the neuroligin protein family, neuronal cell surface proteins that mediate synapse formation.
Identifier: GO:0097109
Parent terms: is a signaling receptor binding
Aspect: molecular function
Evidence codes: IBA biological aspect of ancestor; IEA electronic annotation; IPI physical interaction; ISO sequence orthology; ISS sequence or structural similarity

Genes annotated directly (5):
- Dlg4 (discs large MAGUK scaffold protein 4): enables, ISS; ISO
- Nrxn1 (neurexin I): enables, IPI with Nlgn2 PMID:21424692; IPI with Nlgn1 PMID:12796785; IPI with Nlgn1 PMID:19098102; IBA; 2 more
- Nrxn2 (neurexin II): enables, IPI with Nlgn2 PMID:21424692; IBA; IEA
- Nrxn3 (neurexin III): enables, IBA
- Sntg2 (syntrophin, gamma 2): enables, IEA; ISO
